# oxaloacetate(2-) transmembrane transport

Organism: Dictyostelium discoideum
Source: Gene Ontology annotations
Aspect: biological process
Evidence codes: IEA electronic annotation

The directed movement of oxaloacetate(2-) across a membrane.

Genes annotated directly (1):
- ucpC (mitochondrial 2-oxoglutarate/malate carrier protein): involved in, IEA

Identifier: GO:1902356
Parent terms: is a oxaloacetate transport; is a carboxylic acid transmembrane transport
